microRNA set: RAR-alpha antagonist Ro-41-5253
Species: Homo sapiens
Database: miEAA, SM2miR mature

microRNAs (1):
hsa-miR-10a-5p
